Cerebellar Diseases
Homo sapiens, Comparative Toxicogenomics Database

Identifier: MESH:D002526

Marker or mechanism genes (7):
- CASK (calcium/calmodulin dependent serine protein kinase): PMID 19165920
- AHI1 (Abelson helper integration site 1): PMID 20371615
- ZEB2 (zinc finger E-box binding homeobox 2): PMID 29326173
- RPGRIP1L (RPGRIP1 like): PMID 17558407, 17558409
- TINF2 (TERF1 interacting nuclear factor 2): PMID 18252230
- PTF1A (pancreas associated transcription factor 1a): PMID 15543146, 19650412
- NOS1 (nitric oxide synthase 1): PMID 25511929
